Gene list: copi vesicle coat
Species: Homo sapiens
Database: Harmonizome dataset COMPARTMENTS Text-mining Protein Localization Evidence Scores
Description: One of two multimeric complexes that forms a membrane vesicle coat. The mammalian COPI subunits are called alpha-, beta-, beta'-, gamma-, delta-, epsilon- and zeta-COP. Vesicles with COPI coats are found associated with Golgi membranes at steady state. (Gene Ontology, GO_0030126)
Set type: cellular component
Association: protein-cellular component associations from automated text-mining of biomedical literature
Measurement: association by text-mining

Genes (145):
ARF1, COPE, COPB2, ARFGAP2, CDKN2A, COPA, ARF3, ARFGAP3, RAB1B, COPB1, RAP2B, SAR1A, SEC24D, COPG2, COPZ2, GOLPH3, ANXA4, ARF4, BATF2, ARFIP1, CYTH1, TMED2, COPZ1, SLC35F1, STPG1,
ASAP1, SEC13, KDELR1, RAB2A, LMAN1, KCNK3, SEC24B, SCYL1, NSF, PLD1, PEX11B, ARF5, ARCN1, SEH1L, SEC24C, NUP85, SEC23A, GPR15, TMED10, ADAR, LMAN2, NCDN, PI4KA, MIA2, AZIN1,
CAPN8, KCNK9, RAB1A, NUP133, ARF6, PDE4C, AGAP1, GCNT1, WDR36, DNAJA2, NUP37, ARAP1, HELB, KLC2, ST6GAL1, COPG1, CDC42, CDK13, FLNB, RDH5, MIA3, AP2S1, PLIN3, AP1S1, SSX2IP,
RFK, NUP107, NAPG, TGOLN2, ARFRP1, EDF1, KLC3, VAMP7, STX17, MAP9, PNPLA2, BET1, SCFD1, TRIM32, RGS19, DBNL, PMP2, BICD2, GOSR2, RACK1, TAP1, ACE, DBN1, RPL19, PDE4B,
DRD3, KIF5C, GOLGA3, TAPBP, DMRT1, SCG3, SLC25A17, RAB6A, PLIN2, NUP153, AHRR, CDK5R1, MRM2, CAND1, RER1, GCNT4, SCARF1, PGAM2, NCS1, MRS2, RAB13, SREBF2, PDE4D, ARHGAP21, RASD1,
TFR2, CANX, VAMP2, BICD1, CCNE1, FOXL2, BPGM, PGAM1, ERP29, KLRC3, SLC6A4, FIG4, GCNT2, PEX3, TPPP, SLC25A3, OCRL, NPEPPS, SCAP, PLCB1
